Organism: Homo sapiens
Source: Probes & Drugs

Targets (4):
- CDK2 (cyclin dependent kinase 2): cellular pActivity 6.76
- CDK3 (cyclin dependent kinase 3): cellular pActivity 6.89
- GRK2 (G protein-coupled receptor kinase 2): cellular pActivity 8.01
- CCNE1 (cyclin E1): cellular pActivity 6.76

Compound: PD080879
